# UGP2

Organism: Homo sapiens
Source: miEAA, NPInter mature

microRNAs (61):
hsa-miR-103a-2-5p, hsa-miR-106a-3p, hsa-miR-106b-3p, hsa-miR-1178-3p, hsa-miR-1236-3p, hsa-miR-1237-3p, hsa-miR-1245a, hsa-miR-125b-2-3p, hsa-miR-1279, hsa-miR-1304-5p, hsa-miR-130a-3p, hsa-miR-136-3p, hsa-miR-137-3p, hsa-miR-141-3p, hsa-miR-145-3p, hsa-miR-148a-3p, hsa-miR-15b-5p, hsa-miR-16-1-3p, hsa-miR-16-2-3p, hsa-miR-17-3p, hsa-miR-186-3p, hsa-miR-195-3p, hsa-miR-203a-3p, hsa-miR-20a-3p, hsa-miR-20b-3p,
hsa-miR-2115-3p, hsa-miR-22-3p, hsa-miR-25-3p, hsa-miR-302a-3p, hsa-miR-302f, hsa-miR-30a-3p, hsa-miR-30b-3p, hsa-miR-30c-1-3p, hsa-miR-30d-3p, hsa-miR-30e-3p, hsa-miR-3130-3p, hsa-miR-3159, hsa-miR-3182, hsa-miR-3188, hsa-miR-32-3p, hsa-miR-338-3p, hsa-miR-363-3p, hsa-miR-367-3p, hsa-miR-424-5p, hsa-miR-4328, hsa-miR-485-3p, hsa-miR-497-3p, hsa-miR-503-3p, hsa-miR-507, hsa-miR-513b-5p,
hsa-miR-519d-3p, hsa-miR-520g-3p, hsa-miR-520h, hsa-miR-526b-3p, hsa-miR-548n, hsa-miR-548t-5p, hsa-miR-551b-3p, hsa-miR-557, hsa-miR-92a-1-5p, hsa-miR-92b-3p, hsa-miR-93-3p
